Organism: Mus musculus
Source: Gene Ontology annotations
Aspect: molecular function
Evidence codes: IEA electronic annotation; ISO sequence orthology; ISS sequence or structural similarity

Genes annotated directly (1):
- Pten (phosphatase and tensin homolog): enables, IEA; ISS; ISO

GO term: inositol-1,3,4,5-tetrakisphosphate 3-phosphatase activity
Catalysis of the reaction: 1D-myo-inositol 1,3,4,5-tetrakisphosphate + H2O = 1D-myo-inositol 1,4,5-trisphosphate + phosphate.
Identifier: GO:0051717
Parent terms: is a inositol tetrakisphosphate phosphatase activity
